Organism: Homo sapiens
Source: Human Reference Atlas ASCT+B tables
Organ: allen brain
References: https://doi.org/10.64898/2025.12.15.694533

Gene markers (2):
PRIMA1, COL6A6

Cell type: STRd Cholinergic GABA, allen brain
Located in: dorsal striatum
